OLIG1 (oligodendrocyte transcription factor 1)
Homo sapiens, ChEA3 tissue library, innate immunity

Content: genes co-expressed with the factor in samples of this tissue

Co-expressed genes (300):
PRRT4, ELANE, ANO7, LLNLR-304A6.2, PRTN3, MROH6, RPS26P6, SAMD10, GS1-184P14.2, AZU1, NBEAL1, NTNG2, KNOP1P4, DEFA1, IMPA2, ORM2, MS4A3, SUMO2P14, RP11-802O23.4, DDX11, EPX, SPDYE22P, HNRNPA1P76, AC004057.1, METTL26,
RP11-274B21.2, BAHCC1, P2RY2, KMT2D, BPI, CTD-2369P2.12, MAZ, WASH7P, AC009065.1, ANKRD18A, RP11-392E22.9, RP11-1259L22.2, KRTAP4-16, DEFA9P, FBRSL1, ORM1, TAF10, SRM, CEL, MPO, MYC, NFIC, CEBPZOS, RP11-384K6.6, RNF44,
RAB40C, ADGB, SNAPC4, ARG1, SF3A2, BANF1, CLTCL1, CEBPE, LRP3, SERPINB10, MOSPD3, FOXP4, RAB44, RP3-521E19.3, CEACAM6, ISL2, WDR90, SMIM43, RP11-359P18.7, SF3B4, MBD6, RWDD4P2, MTATP6P1, SPDYE5, PRAM1,
AC083855.5, PHF12, PRG2, PTX4, RP11-379K17.9, RP3-405J10.2, SLC25A10, OST4, RP11-684B2.5, UXT, NUCB2, TBC1D10B, RP11-206L10.2, SERTAD4BP, FAM157A, NPIPB11, RP11-291L22.9, GRK6, RBMS2P1, PAM16, CPSF1, SETD1B, RNF167, NUP214, SNRPA,
POLR2J3, INSR, FOSL1P1, CICP16, PRR12, OLIG2, SOHLH2, OR7E94P, XRCC3, TERT, RP11-259G18.2, ECH1, JMJD8, AGAP7P, PRR14, D2HGDH, RAD23A, DOK3, STAG3L3, DGKZ, PVRIG2P, SPDYE3, MPV17L, RPL18AP3, CSF3R,
SPDYE16, GTF2IP12, OR7E128P, AC024592.12, RNF24, MRPL2, CTA-246H3.11, C21orf58, DTX2P1, SETD1A, HNRNPA1P68, PMS2P3, OR7E38P, ATXN2L, RP1-85D24.3, PRSS57, ZBTB7A, CRTC2, SETD6, CSNK2B, KLF3P1, PPP1R35, IRF2BP1, FCAR, KMT2B,
MT-CO2, RPL23AP50, SRCAP, PITX1, LRCH4, CNOT3, HCFC1, RHOQP2, NEIL3, SLC19A1, TRIR, LRP5L, RNASE2, SIGMAR1, RPL28, RPL27, NPIPB5, NCF4, OSBPL5, AC024162.2, ZMIZ2, TONSL, PMS2P10, U2AF2, SLC43A1,
MGRN1, RPA4, GTF2IP20, RP11-267N12.2, FBXO46, CA5BP1, GSK3A, MAP2K7, DXO, DUXAP9, CLK2, FAM193B, MTND2P28, RP11-96J15.1, ERF, ARMH1, BRD4, QTGAL, AL589743.1, TAF1C, MTND4P32, LY6G5B, RP11-925D8.3, PPRC1, SLC17A9,
ZNF580, CYP4F33P, ANKLE1, UBALD1, AC141586.5, GIGYF1, CDH24, GLI4, PROSER3, CYCSP11, MID1IP1, RPL37, AL365181.1, ZNF865, MTCO3P19, CHRAC1, MTND6P4, DEFA8P, ARID1A, TESC, POM121, RP11-759F5.1, LTB4R, RNPS1, MT-ND1,
MYPOP, CTDP1, ANKRD13D, TIMM17B, IGLL1, RP11-369K17.2, LA16C-431H6.6, ALG3, KLHL17, CYP2T3P, NPRL3, MT-ND2, PNPLA1, PROK2, RPL18A, MRPL4, RPL17, BANF1P1, LGALS12, ARHGDIA, RASAL3, DBF4B, RP11-1134I14.2, RPS17, RPS2,
ATP5MF, MEN1, ORC6, CTC-571O20.1, CST7, AGAP6, MTATP6P19, GTF2IP13, RAB27A, NXF3, RALGAPA2, RPL23A, PDLIM7, BICRA, RPS15, POLHP1, RP11-395L14.13, PPAN-P2RY11, RP11-466H18.1, RP11-52B19.1, NFE2, RP11-1007J8.1, FIBCD1, RP11-184I16.3, CPSF7,
HNRNPA1P5, SORD2P, RUSF1, MLST8, MBD1, MCTP2, TCOF1, SYVN1, RP11-616K22.1, PXK, ZNF692, GRK2, PABPN1, RPL27A, CTB-63M22.1, SSU72, CIC, HAUS5, RPS28, SPDYE6, NDUFA7, SNRPCP17, CCDC159, NME1, RP11-619A10.1
